# CXCR5 chemokine receptor binding

Organism: Macaca mulatta
Source: Gene Ontology annotations
Aspect: molecular function
Evidence codes: IEA electronic annotation

Binding to a CXCR5 chemokine receptor.

Genes annotated directly (1):
- CXCL13 (C-X-C motif chemokine ligand 13): enables, IEA

Identifier: GO:0031724
Synonyms: type 1 Burkitt's lymphoma receptor binding
Parent terms: is a CXCR chemokine receptor binding
